# Gnai3

Organism: Mus musculus
Source: miEAA, NPInter mature

microRNAs (16):
- mmu-miR-15b-3p
- mmu-miR-6353
- mmu-miR-411-3p
- mmu-miR-322-3p
- mmu-miR-15a-3p
- mmu-miR-195a-5p
- mmu-miR-680
- mmu-miR-6419
- mmu-miR-26b-3p
- mmu-miR-1907
- mmu-miR-6342
- mmu-miR-195b
- mmu-miR-497a-5p
- mmu-miR-599
- mmu-miR-16-1-3p
- mmu-miR-31-3p
